GDP phosphatase activity
Candida tropicalis MYA-3404, Gene Ontology annotations

Catalysis of the reaction: GDP + H2O = GMP + phosphate.

Identifier: GO:0004382
Synonyms: guanosine diphosphatase activity; guanosine-diphosphatase activity
Parent terms: is a nucleoside diphosphate phosphatase activity
Aspect: molecular function
Evidence codes: IEA electronic annotation

Genes annotated directly (1):
- GDA1 (guanosine diphosphatase): enables, IEA
